Organism: Homo sapiens
Source: Harmonizome dataset Pathway Commons Protein-Protein Interactions
Set type: interacting protein
Association: protein-protein associations from low-throughput or high-throughput protein-protein interaction data
Measurement: association by data aggregation

Genes (10):
TUBB3, ADPRS, RILPL2, PSD, PRKN, TUBB4A, GLRX3, C7orf25, EEF1D, GDPD2

Set: HEXDC
hexosaminidase (glycosyl hydrolase family 20, catalytic domain) containing.  (NCBI Entrez Gene Database, 284004)
Link: http://www.ncbi.nlm.nih.gov/gene/284004
